Cell type: Fibrocyte, Bone marrow
Species: Homo sapiens
Database: CellMarker 2.0
Cell Ontology: CL:0000135
Papers: Fibrocyte accumulation in the airway walls of COPD patients. The European respiratory journal 2019 (PMID 31196946)
Tissue: Bone marrow
Condition: normal

Marker genes (1):
- PTPRC (protein tyrosine phosphatase receptor type C): reported as CD45; experiment (PMID 31196946)
